Organism: Xenopus laevis
Source: Alliance of Genome Resources disease annotations
Evidence codes: IEA electronic annotation

Associated genes (4):
- il5ra.L (interleukin 5 receptor subunit alpha L homeolog): marker via orthology, IEA based on IL5RA (Hsa)
- il5ra.S (interleukin 5 receptor subunit alpha S homeolog): marker via orthology, IEA based on IL5RA (Hsa)
- kit.L (KIT proto-oncogene receptor tyrosine kinase L homeolog): implicated via orthology, IEA based on KIT (Hsa)
- kit.S (KIT proto-oncogene receptor tyrosine kinase S homeolog): implicated via orthology, IEA based on KIT (Hsa)

Further genes annotated to more specific terms (2):
asxl1.S, asxl1.L

Disease: mastocytosis
A heterogenous group of disorders characterized by the abnormal increase of MAST CELLS in only the skin (MASTOCYTOSIS, CUTANEOUS), in extracutaneous tissues involving multiple organs (MASTOCYTOSIS, SYSTEMIC), or in solid tumors (MASTOCYTOMA).
Identifier: DOID:350
Synonyms: Mast Cell Disease; Mast-Cell Diseases; mast cell hyperplasia; Mastocytoses
Parent terms: is a skin disease; is a Connective Tissue Neoplasms; is a leukocyte disease
Child terms with annotated genes: systemic mastocytosis (2)
